# positive regulation of iron ion transport

Organism: Arabidopsis thaliana
Source: Gene Ontology annotations
Aspect: biological process
Evidence codes: IGI genetic interaction

Any process that activates or increases the frequency, rate or extent of the directed movement of iron ions into, out of or within a cell, or between cells, by means of some agent such as a transporter or pore.

Genes annotated directly (4):
- AT2G30766 (uncharacterized protein): acts upstream of or within, IGI with AT1G07367, AT1G07373, AT1G09505, AT1G47395 PMID:30323182
- AT1G47395 (uncharacterized protein): acts upstream of or within, IGI with AT1G07367, AT1G07373, AT1G09505, AT1G47395 PMID:30323182
- AT1G07367 (ncRNA): acts upstream of or within, IGI with AT1G07367, AT1G07373, AT1G09505, AT1G47395 PMID:30323182
- AT1G47400 (uncharacterized protein): acts upstream of or within, IGI with AT1G07367, AT1G07373, AT1G09505, AT1G47395 PMID:30323182

Identifier: GO:0034758
Synonyms: positive regulation of iron transport; up regulation of iron ion transport; up-regulation of iron ion transport; upregulation of iron ion transport
Parent terms: is a regulation of iron ion transport; is a positive regulation of monoatomic ion transport
Regulates: positively regulates iron ion transport
